bile acid:sodium symporter activity
Candida tropicalis MYA-3404, Gene Ontology annotations

Enables the transfer of a solute or solutes from one side of a membrane to the other according to the reaction: bile acid(out) + Na+(out) = bile acid(in) + Na+(in).

Identifier: GO:0008508
Synonyms: sodium/bile acid symporter activity
Parent terms: is a organic acid:sodium symporter activity; is a bile acid transmembrane transporter activity; is a secondary active monocarboxylate transmembrane transporter activity
Aspect: molecular function
Evidence codes: IEA electronic annotation

Genes annotated directly (1):
- ARR3 (Arr3p): enables, IEA
